Organism: Homo sapiens
Source: Enrichr library Jensen TISSUES
Set type: genes or proteins expressed in a tissue or cell type
Resource: http://tissues.jensenlab.org/

Genes (10):
FBP1 FBP2 GRPEL1 OPN3 PF4 PHIP PTPN22 TSLIG1 TSLIG2 ZBTB22

Gene set: Rto
